Structure: ventral midline of embryo
Species: Drosophila melanogaster
Database: Alliance of Genome Resources curated wild-type expression
Description: The middle underside of the embryo, where the midline neurons and midline glia develop (Kearney et al., 2004).
Identifier: FBbt:00000093
Synonyms: medial cord
Parent terms: is a multicellular structure; part of embryo

Genes expressed here (317):
- vn: (embryonic stage 9, RNA in situ) PMID:10588875; (embryonic stage 10, RNA in situ) PMID:10588875; 1 more
- ClC-a (Chloride channel-a): (embryonic stage 16, RNA in situ); (embryonic stage 13, RNA in situ); 2 more
- bib: (embryonic stage 11, immunohistochemistry) PMID:9367444
- Pif1B: (embryonic stage 15, RNA in situ); (embryonic stage 14, RNA in situ); 2 more
- ple (pale): (embryonic stage 14, RNA in situ); (embryonic stage 15, RNA in situ); 2 more
- CG5080: (embryonic stage 14, RNA in situ); (embryonic stage 16, RNA in situ); 2 more
- Lrch: (embryonic stage 14, RNA in situ); (embryonic stage 16, RNA in situ); 2 more
- inv: (embryonic stage 13, RNA in situ); (embryonic stage 14, RNA in situ); 2 more
- Lk: (embryonic stage 13, RNA in situ); (embryonic stage 16, RNA in situ); 3 more
- Proc: (embryonic stage 16, RNA in situ); (embryonic stage, RNA in situ) PMID:19903351; 3 more
- Adh: (embryonic stage 16, RNA in situ); (embryonic stage 15, RNA in situ); 2 more
- SREBP: (embryonic stage 16, RNA in situ); (embryonic stage 13, RNA in situ); 2 more
- tap: (embryonic stage 15, RNA in situ); (embryonic stage 14, RNA in situ); 2 more
- PLCXD: (embryonic stage 16, RNA in situ); (embryonic stage 14, RNA in situ); 2 more
- btl: (dorsal closure stage, RNA in situ) PMID:1325393; (dorsal closure stage, RNA in situ) PMID:8330538; 49 more
- CG6126: (embryonic stage 13, RNA in situ); (embryonic stage 15, RNA in situ); 2 more
- alphaTub67C: (embryonic stage 13, in situ reporter) PMID:22841498; (embryonic stage, immunohistochemistry) PMID:1426627
- hid: (embryonic stage 14, RNA in situ); (embryonic stage, RNA in situ) PMID:19903351; 3 more
- cry: (embryonic stage 16, RNA in situ); (embryonic stage 16, RNA in situ) PMID:23010511; 5 more
- chinmo: (embryonic stage 13, RNA in situ); (embryonic stage 16, RNA in situ); 2 more
- rho: (embryonic stage 10, in situ reporter) PMID:10704844; (embryonic stage 9, RNA in situ) PMID:2110920; 15 more
- CG6225: (embryonic stage 14, RNA in situ); (embryonic stage 16, RNA in situ); 2 more
- Ktl: (embryonic stage 14, RNA in situ); (embryonic stage 15, RNA in situ); 2 more
- D: (embryonic stage 14, RNA in situ); (embryonic stage 16, RNA in situ); 3 more
- Gp150: (embryonic stage 15, in situ reporter) PMID:12324943; (embryonic stage 13, in situ reporter) PMID:12324943; 8 more
- CG32354 (uncharacterized protein): (embryonic stage 15, RNA in situ); (embryonic stage 13, RNA in situ); 2 more
- AP-2alpha: (embryonic stage, RNA in situ) PMID:19903351
- pk: (embryonic stage, RNA in situ) PMID:10485852
- gsb: (embryonic stage, RNA in situ) PMID:19903351
- sca: (embryonic stage 11, RNA in situ) PMID:1505521
- bero: (embryonic stage 15, RNA in situ); (embryonic stage 16, RNA in situ); 3 more
- sano: (embryonic stage, RNA in situ) PMID:19956736; (embryonic stage, in situ reporter) PMID:19956736
- Stim: (embryonic stage 13, RNA in situ) PMID:18950512; (embryonic stage 15, immunohistochemistry) PMID:18950512
- CG31088: (embryonic stage 14, RNA in situ); (embryonic stage 15, RNA in situ); 3 more
- CG13248 (uncharacterized protein): (embryonic stage, RNA in situ) PMID:19903351; (embryonic stage 15, RNA in situ); 3 more
- CG1572: (embryonic stage 16, RNA in situ); (embryonic stage 15, RNA in situ); 2 more
- Aplip1: (embryonic stage 15, RNA in situ); (embryonic stage 13, RNA in situ); 2 more
- dmrt99B: (embryonic stage 14, RNA in situ); (embryonic stage 15, RNA in situ); 4 more
- SrpRalpha: (embryonic stage 12, RNA in situ) PMID:8360279; (embryonic stage 12, immunohistochemistry) PMID:8360279; 1 more
- Nplp1: (embryonic stage 16, transcript expression) PMID:23010511
- Oatp26F: (embryonic stage 15, RNA in situ); (embryonic stage 13, RNA in situ); 2 more
- ko: (embryonic stage 16, RNA in situ) PMID:9311990; (embryonic stage 17, RNA in situ) PMID:9311990; 1 more
- comm: (embryonic stage 13, RNA in situ) PMID:8785048; (embryonic stage 14, RNA in situ); 14 more
- brk (brinker): (embryonic stage 15, RNA in situ); (embryonic stage 14, RNA in situ); 2 more
- mab-21: (embryonic stage 15, RNA in situ); (embryonic stage 14, RNA in situ); 2 more
- Vav: (embryonic stage 15, RNA in situ); (embryonic stage 14, RNA in situ); 4 more
- comt: (embryonic stage 13, RNA in situ); (embryonic stage 14, RNA in situ); 2 more
- AhcyL1: (embryonic stage 16, RNA in situ); (embryonic stage 15, RNA in situ); 2 more
- blp: (embryonic stage 16, in situ reporter) PMID:11179663; (embryonic stage 17, in situ reporter) PMID:11179663; 1 more
- HLH3B: (dorsal closure stage, northern) PMID:8297794; (embryonic stage 16, RNA in situ); 18 more
- SP555: (embryonic stage 16, RNA in situ); (embryonic stage 15, RNA in situ); 2 more
- 5-HT1B: (embryonic stage 17, RNA in situ) PMID:1310937; (embryonic stage 16, RNA in situ) PMID:1310937
- Delta: (late extended germ band stage, RNA in situ) PMID:2128477; (embryonic stage 12, RNA in situ) PMID:2128477; 9 more
- Klp61F (Kinesin-like protein at 61F): (embryonic stage, RNA in situ) PMID:8227131
- tsl: (embryonic stage 14, RNA in situ); (embryonic stage 16, RNA in situ); 3 more
- CG30116: (embryonic stage 14, RNA in situ); (embryonic stage 16, RNA in situ); 2 more
- Agps (Alkylglycerone phosphate synthase): (embryonic stage 13, RNA in situ); (embryonic stage 15, RNA in situ); 2 more
- lncRNA:CR46003 (long non-coding RNA:CR46003): (embryonic stage 9, RNA in situ) PMID:30393032; (embryonic stage 10, RNA in situ) PMID:30393032
- nwk: (embryonic stage 16, RNA in situ); (embryonic stage 13, RNA in situ); 2 more
- hebe: (embryonic stage 13, RNA in situ); (embryonic stage 14, RNA in situ); 2 more
- sqz: (embryonic stage, RNA in situ) PMID:19903351
- CG45075: (embryonic stage 14, RNA in situ); (embryonic stage 16, RNA in situ); 2 more
- slim: (embryonic stage 13, RNA in situ); (embryonic stage 16, RNA in situ); 3 more
- CG15765: (embryonic stage 13, RNA in situ); (embryonic stage 14, RNA in situ); 2 more
- TkR99D: (embryonic stage 16, transcript expression) PMID:23010511
- NLaz (Neural Lazarillo): (embryonic stage 15, RNA in situ); (embryonic stage 16, RNA in situ); 2 more
- CycE: (embryonic stage 14, RNA in situ); (embryonic stage 15, RNA in situ); 2 more
- CG3168: (embryonic stage 13, RNA in situ); (embryonic stage 16, RNA in situ); 2 more
- vir-1: (embryonic stage 14, RNA in situ); (embryonic stage 16, RNA in situ); 2 more
- Ect3: (embryonic stage 15, RNA in situ); (embryonic stage 13, RNA in situ); 2 more
- Egfr: (embryonic stage 17, RNA in situ) PMID:1674921; (embryonic stage 15, RNA in situ) PMID:1674921; 2 more
- ref(2)P: (embryonic stage 13, RNA in situ); (embryonic stage 16, RNA in situ); 2 more
- Dh31-R: (embryonic stage 16, transcript expression) PMID:23010511
- Dys: (embryonic stage 16, RNA in situ) PMID:11223239
- sna: (embryonic stage 14, RNA in situ); (embryonic stage 13, RNA in situ); 2 more
- lola (longitudinals lacking): (embryonic stage, RNA in situ) PMID:19903351
- CG4213 (uncharacterized protein): (embryonic stage 15, RNA in situ); (embryonic stage 16, RNA in situ); 2 more
- CG13532: (embryonic stage 14, RNA in situ); (embryonic stage 15, RNA in situ); 2 more
- Dh44-R1: (embryonic stage 16, transcript expression) PMID:23010511
- lbm: (embryonic stage 13, RNA in situ); (embryonic stage 14, RNA in situ); 2 more
- LanB2: (embryonic stage, RNA in situ) PMID:2808533
- sNPF (short neuropeptide F precursor): (embryonic stage 16, transcript expression) PMID:23010511
- Jhbp1: (embryonic stage 13, RNA in situ); (embryonic stage 14, RNA in situ); 2 more
- Fas3 (Fasciclin 3): (embryonic stage 15, RNA in situ); (embryonic stage 14, RNA in situ); 2 more
- CG14042: (embryonic stage 14, RNA in situ); (embryonic stage 13, RNA in situ); 2 more
- CG4328: (embryonic stage 16, RNA in situ); (embryonic stage 14, RNA in situ); 2 more
- ringer: (embryonic stage 17, immunohistochemistry) PMID:27422099; (embryonic stage 15, immunohistochemistry) PMID:27422099; 8 more
- wry: (embryonic stage 14, RNA in situ); (embryonic stage 15, RNA in situ); 2 more
- Stam: (embryonic stage 14, RNA in situ); (embryonic stage 13, RNA in situ); 2 more
- Syt4: (embryonic stage 16, RNA in situ); (embryonic stage 14, RNA in situ); 2 more
- NetB: (embryonic stage 13, RNA in situ); (embryonic stage 16, RNA in situ); 2 more
- Pif1A: (embryonic stage 15, RNA in situ); (embryonic stage 14, RNA in situ); 2 more
- aos: (embryonic stage 16, RNA in situ); (embryonic stage 15, RNA in situ); 4 more
- Dh31: (embryonic stage 16, transcript expression) PMID:23010511
- Gad1: (embryonic stage 16, RNA in situ); (embryonic stage 15, RNA in situ); 2 more
- CCHa2-R: (embryonic stage 16, transcript expression) PMID:23010511
- Tehao: (embryonic stage 10, RNA in situ) PMID:12617819
- ck: (embryonic stage, RNA in situ) PMID:19903351
- Cyfip: (embryonic stage 15, immunohistochemistry) PMID:12818175; (embryonic stage 13, immunohistochemistry) PMID:12818175; 3 more
- CG14968: (embryonic stage 16, RNA in situ); (embryonic stage 13, RNA in situ); 3 more
- Tmx3: (embryonic stage 16, RNA in situ); (embryonic stage 13, RNA in situ); 2 more
- sc: (embryonic stage, RNA in situ) PMID:16453781
- kek2: (embryonic stage 11, RNA in situ) PMID:8812109; (embryonic stage, RNA in situ) PMID:8812109
- Gabat: (embryonic stage 13, RNA in situ); (embryonic stage 15, RNA in situ); 2 more
- tin: (embryonic stage 12, in situ reporter) PMID:9211899; (embryonic stage 13, in situ reporter) PMID:9211899; 1 more
- mid: (dorsal closure stage, immunohistochemistry) PMID:19088087; (embryonic stage 11, immunohistochemistry) PMID:19088087; 8 more
- MsR1: (embryonic stage 16, transcript expression) PMID:23010511
- en: (embryonic stage 15, RNA in situ); (embryonic stage 16, RNA in situ); 2 more
- HGTX: (embryonic stage 11, RNA in situ) PMID:16631157; (embryonic stage 13, RNA in situ); 4 more
- Fhos: (embryonic stage 13, RNA in situ); (embryonic stage 16, RNA in situ) PMID:15385168; 5 more
- vvl: (embryonic stage 12, immunohistochemistry) PMID:7828848; (embryonic stage 10, immunohistochemistry) PMID:7828848; 2 more
- esg: (embryonic stage 11, northern) PMID:1571289; (embryonic stage 11, RNA in situ) PMID:16631157
- Syp: (embryonic stage 16, RNA in situ); (embryonic stage 15, RNA in situ); 2 more
- fkh: (embryonic stage 15, RNA in situ); (embryonic stage 16, RNA in situ); 3 more
- emc: (embryonic stage 11, northern) PMID:7947322
- goe: (embryonic stage 11, RNA in situ) PMID:25420147; (embryonic stage 10, RNA in situ) PMID:25420147; 2 more
- tutl: (embryonic stage 13, RT-PCR) PMID:19686588; (embryonic stage 14, RNA in situ); 4 more
- FMRFaR: (embryonic stage 16, transcript expression) PMID:23010511
- Tsp42Ee: (embryonic stage 16, RNA in situ); (embryonic stage 13, RNA in situ); 2 more
- CaBP1: (embryonic stage 13, in situ reporter) PMID:9770267; (embryonic stage 15, in situ reporter) PMID:9770267; 30 more
- pros: (embryonic stage, RNA in situ) PMID:1720353
- alpha-Cat: (embryonic stage 11, immunohistochemistry) PMID:8501118
- sim: (embryonic stage 12, immunohistochemistry) PMID:22841498; (embryonic stage 15, RNA in situ); 65 more
- 5-HT7: (embryonic stage 16, northern) PMID:1310937; (embryonic stage 17, northern) PMID:1310937
- Adhr: (embryonic stage 15, RNA in situ); (embryonic stage 13, RNA in situ); 2 more
- CG13894: (embryonic stage 16, RNA in situ); (embryonic stage 13, RNA in situ); 2 more
- Pvr: (embryonic stage, RNA in situ) PMID:11955438
- Flo1 (Flotillin 1): (embryonic stage 14, RNA in situ); (embryonic stage 13, RNA in situ); 2 more
- ac: (embryonic stage, RNA in situ) PMID:19903351; (embryonic stage, transcript expression) PMID:16453781
- Sdc: (embryonic stage 16, immunohistochemistry) PMID:8159748
- Mes2: (embryonic stage 14, RNA in situ); (embryonic stage 16, RNA in situ); 2 more
- jus: (embryonic stage 14, RNA in situ); (embryonic stage 15, RNA in situ); 2 more
- Calx (Na/Ca-exchange protein): (embryonic stage 11, RNA in situ) PMID:10545508; (embryonic stage 12, RNA in situ) PMID:10545508
- trsn: (third instar larval stage, immunohistochemistry) PMID:17275950
- Orcokinin: (embryonic stage 13, RNA in situ); (embryonic stage 16, RNA in situ); 2 more
- jing: (embryonic stage 12, RNA in situ) PMID:12015288; (late extended germ band stage, RNA in situ) PMID:12015288; 25 more
- swm (second mitotic wave missing): (embryonic stage, RNA in situ) PMID:18245841
- nuf: (embryonic stage, RNA in situ) PMID:19903351
- pod1: (embryonic stage 13, RNA in situ); (embryonic stage 15, RNA in situ); 2 more
- CG14186: (embryonic stage 16, RNA in situ); (embryonic stage 15, RNA in situ); 2 more
- Shal: (embryonic stage 13, RNA in situ); (embryonic stage 14, RNA in situ); 3 more
- nAChRalpha2 (nicotinic Acetylcholine Receptor alpha2): (embryonic stage 16, RNA in situ); (embryonic stage 14, RNA in situ); 2 more
- Mmp1: (embryonic stage 14, RNA in situ) PMID:12530966; (embryonic stage 14, RNA in situ); 4 more
- Rrp1: (embryonic stage 15, RNA in situ); (embryonic stage 13, RNA in situ); 2 more
- kermit: (embryonic stage 14, RNA in situ); (embryonic stage 13, RNA in situ); 2 more
- DIP-alpha: (embryonic stage 14, RNA in situ); (embryonic stage 15, RNA in situ); 2 more
- aln: (embryonic stage 13, RNA in situ); (embryonic stage 14, RNA in situ); 2 more
- rau: (embryonic stage 14, RNA in situ); (embryonic stage 15, RNA in situ); 2 more
- sNPF-R: (embryonic stage 16, RNA in situ); (embryonic stage 16, transcript expression) PMID:23010511; 3 more
- Arp1 (Actin-related protein 1): (embryonic stage 16, RNA in situ); (embryonic stage 15, RNA in situ); 2 more
- nvy: (embryonic stage 16, RNA in situ); (embryonic stage 14, RNA in situ); 2 more
- wrapper (wrapper): (third instar larval stage, immunohistochemistry) PMID:9856456; (embryonic stage 15, RNA in situ); 7 more
- Pvf3: (embryonic stage 16, RNA in situ); (embryonic stage 10, RNA in situ) PMID:16651377; 9 more
- Pura: (embryonic stage 16, RNA in situ); (embryonic stage 13, RNA in situ); 2 more
- Lis-1: (embryonic stage, RNA in situ) PMID:19903351; (embryonic stage 16, RNA in situ); 3 more
- Dfd: (embryonic stage 8, immunohistochemistry)
- pyd: (embryonic stage 13, RNA in situ); (embryonic stage 16, RNA in situ); 2 more
- sli: (late extended germ band stage, in situ reporter) PMID:2176636; (embryonic stage 7, in situ reporter) PMID:2176636; 23 more
- capt: (embryonic stage 13, RNA in situ); (embryonic stage 16, RNA in situ); 2 more
- Cdc6: (embryonic stage 13, RNA in situ); (embryonic stage 14, RNA in situ); 2 more
- DIP-gamma: (embryonic stage 15, RNA in situ); (embryonic stage 13, RNA in situ); 2 more
- CG4829: (embryonic stage 14, RNA in situ); (embryonic stage 13, RNA in situ); 2 more
- nebu: (embryonic stage 15, RNA in situ); (embryonic stage 14, RNA in situ); 2 more
- kek1: (embryonic stage 13, in situ reporter) PMID:8812109; (embryonic stage 17, in situ reporter) PMID:8812109; 5 more
- Pitslre (pitslre): (embryonic stage 15, RNA in situ); (embryonic stage 13, RNA in situ); 2 more
- CG32486: (embryonic stage 16, RNA in situ); (embryonic stage 14, RNA in situ); 2 more
- per: (embryonic stage 12, transcript expression) PMID:23010511; (embryonic stage 16, transcript expression) PMID:23010511; 2 more
- shep: (embryonic stage 13, RNA in situ); (embryonic stage 16, RNA in situ); 2 more
- scrib: (embryonic stage 17, western) PMID:11578873; (embryonic stage 16, western) PMID:11578873
- CG31650: (embryonic stage 13, RNA in situ); (embryonic stage 16, RNA in situ); 2 more
- apt: (embryonic stage 14, northern) PMID:9310327; (embryonic stage 11, RNA in situ) PMID:10072779; 10 more
- mam: (embryonic stage 8, immunohistochemistry) PMID:8725234; (embryonic stage 13, RNA in situ) PMID:8919747; 1 more
- 18w: (embryonic stage 11, RNA in situ) PMID:7600965
- NimC4 (Nimrod C4): (embryonic stage 13, RNA in situ); (embryonic stage 16, RNA in situ); 2 more
- Mip (Myoinhibiting peptide precursor): (embryonic stage 16, transcript expression) PMID:23010511
- CRMP: (embryonic stage 14, RNA in situ); (embryonic stage 16, RNA in situ); 2 more
- Octbeta1R: (embryonic stage 16, RNA in situ); (embryonic stage 15, RNA in situ); 2 more
- miple1: (embryonic stage 14, RNA in situ); (embryonic stage 15, RNA in situ); 2 more
- mtg: (embryonic stage 17, immunohistochemistry) PMID:17901219
- naz: (embryonic stage 15, RNA in situ); (embryonic stage 13, RNA in situ); 2 more
- KrT95D (Krueppel target at 95D): (embryonic stage 14, RNA in situ); (embryonic stage 16, RNA in situ); 3 more
- cas: (embryonic stage, in situ reporter) PMID:1339340; (embryonic stage, transcript expression) PMID:1418995; 1 more
- Vmat (Vesicular monoamine transporter): (embryonic stage 17, immunohistochemistry) PMID:15849736; (embryonic stage, RNA in situ) PMID:19903351; 2 more
- prc: (embryonic stage 15, RNA in situ); (embryonic stage 16, RNA in situ); 2 more
- grim: (embryonic stage, RNA in situ) PMID:19903351
- Mdr65: (embryonic stage 16, RNA in situ); (embryonic stage 15, RNA in situ); 2 more
- CG14626: (embryonic stage 13, RNA in situ); (embryonic stage 15, RNA in situ); 2 more
- Pvf2: (embryonic stage 13, RNA in situ) PMID:20392742; (embryonic stage 16, RNA in situ); 9 more
- TkR86C: (embryonic stage 16, transcript expression) PMID:23010511
- spz5: (embryonic stage 14, RNA in situ) PMID:19018662
- Got1: (embryonic stage 13, RNA in situ); (embryonic stage 14, RNA in situ); 2 more
- arm: (larval stage, immunohistochemistry) PMID:9635189; (embryonic stage, protein expression) PMID:2225066
- ETHR: (embryonic stage 16, transcript expression) PMID:23010511
- nerfin-1: (embryonic stage 14, RNA in situ); (embryonic stage 16, RNA in situ); 2 more
- Cip4: (embryonic stage 13, immunohistochemistry) PMID:20554864; (embryonic stage 16, immunohistochemistry) PMID:20554864
- Pdf: (embryonic stage 13, RNA in situ); (embryonic stage 15, RNA in situ); 2 more
- RnrS: (embryonic stage 16, RNA in situ); (embryonic stage 15, RNA in situ); 2 more
- GLS: (embryonic stage 16, RNA in situ); (embryonic stage 14, RNA in situ); 2 more
- link (link): (embryonic stage 15, RNA in situ); (embryonic stage 16, RNA in situ); 2 more
- Thor: (embryonic stage 15, RNA in situ); (embryonic stage 16, RNA in situ); 2 more
- Sema1b: (embryonic stage 9, RNA in situ) PMID:10704872; (embryonic stage 8, RNA in situ) PMID:10704872; 1 more
- gb: (embryonic stage 13, RNA in situ); (embryonic stage 16, RNA in situ); 2 more
- edl: (embryonic stage 10, RNA in situ) PMID:11357138; (embryonic stage 11, RNA in situ) PMID:11357138; 1 more
- CG18417: (embryonic stage 15, RNA in situ); (embryonic stage 16, RNA in situ); 2 more
- Tom: (embryonic stage 13, RNA in situ) PMID:11044604; (embryonic stage 9, northern) PMID:10662650; 1 more
- CanB: (embryonic stage 15, RNA in situ); (embryonic stage 14, RNA in situ); 2 more
- CCAP-R: (embryonic stage 16, transcript expression) PMID:23010511
- Arl8: (embryonic stage 15, RNA in situ); (embryonic stage 13, RNA in situ); 2 more
- Dh44: (embryonic stage 16, transcript expression) PMID:23010511
- danr: (embryonic stage 14, RNA in situ); (embryonic stage 15, RNA in situ); 2 more
- ab (abrupt): (embryonic stage 13, in situ reporter) PMID:7498790; (dorsal closure stage, transcript expression) PMID:7498790; 35 more
- CG4133: (embryonic stage 14, RNA in situ); (embryonic stage 15, RNA in situ); 2 more
- Gdi: (embryonic stage 14, RNA in situ); (embryonic stage 15, RNA in situ); 2 more
- rst: (embryonic stage 11, RNA in situ) PMID:7503814
- Oli: (embryonic stage 15, RNA in situ); (embryonic stage, RNA in situ) PMID:19903351; 3 more
- CG6044: (embryonic stage 13, RNA in situ); (embryonic stage 16, RNA in situ); 2 more
- Kpc1 (Kip1 ubiquitination-promoting complex subunit 1): (embryonic stage 16, RNA in situ); (embryonic stage 13, RNA in situ); 2 more
- Tre1: (embryonic stage 13, RNA in situ); (embryonic stage 15, RNA in situ); 2 more
- Tl: (embryonic stage 11, in situ reporter) PMID:9409674; (embryonic stage, in situ reporter) PMID:1505024
- zf30C: (embryonic stage 15, RNA in situ); (embryonic stage 14, RNA in situ); 2 more
- hbs: (embryonic stage, RNA in situ) PMID:19903351
- Br140: (embryonic stage 13, RNA in situ); (embryonic stage 15, RNA in situ); 2 more
- spz: (embryonic stage 13, RNA in situ) PMID:19018662
- ct: (embryonic stage 15, RNA in situ); (embryonic stage 16, RNA in situ); 3 more
- MsR2: (embryonic stage 16, transcript expression) PMID:23010511
- TfAP-2: (embryonic stage 14, RNA in situ); (embryonic stage 16, RNA in situ); 2 more
- chrb: (embryonic stage 15, RNA in situ); (embryonic stage 14, RNA in situ); 2 more
- Ran: (embryonic stage 15, RNA in situ); (embryonic stage 14, RNA in situ); 2 more
- Dgk: (embryonic stage 15, RNA in situ); (embryonic stage 14, RNA in situ); 3 more
- Lpin: (embryonic stage 14, RNA in situ); (embryonic stage 13, RNA in situ); 2 more
- ap: (embryonic stage 16, RNA in situ); (embryonic stage 15, RNA in situ); 2 more
- fd59A: (embryonic stage 11, RNA in situ) PMID:16631157; (embryonic stage, transcript expression) PMID:1356269
- CG6847: (embryonic stage 16, RNA in situ); (embryonic stage, RNA in situ) PMID:19903351; 3 more
- Cpr78Cb: (embryonic stage 13, RNA in situ); (embryonic stage 15, RNA in situ); 2 more
- hig: (embryonic stage 14, RNA in situ); (embryonic stage 16, RNA in situ); 2 more
- Kr-h1: (embryonic stage 13, RNA in situ); (embryonic stage 15, RNA in situ); 2 more
- trol: (embryonic stage 16, RNA in situ); (embryonic stage 15, RNA in situ); 2 more
- LanA: (embryonic stage, RNA in situ) PMID:2808533
- zyd: (embryonic stage 14, RNA in situ); (embryonic stage 13, RNA in situ); 3 more
- LanB1: (embryonic stage, RNA in situ) PMID:2808533
- CG14314: (embryonic stage 14, RNA in situ); (embryonic stage 13, RNA in situ); 2 more
- Rab3: (embryonic stage 16, RNA in situ); (embryonic stage 15, RNA in situ); 2 more
- sty: (embryonic stage, RNA in situ) PMID:19903351
- mas: (embryonic stage 12, RNA in situ) PMID:7851790; (embryonic stage 13, northern) PMID:7851790; 9 more
- sog: (embryonic stage 8, RNA in situ) PMID:7958919
- btn: (embryonic stage 14, RNA in situ); (embryonic stage 15, RNA in situ); 2 more
- NetA: (embryonic stage 13, RNA in situ); (embryonic stage 14, RNA in situ); 2 more
- CG42268: (embryonic stage 13, RNA in situ); (embryonic stage 14, RNA in situ); 2 more
- GluRIA: (embryonic stage 16, RNA in situ); (embryonic stage 13, RNA in situ); 2 more
- ush: (embryonic stage 15, RNA in situ); (embryonic stage 14, RNA in situ); 4 more
- Cbp53E: (embryonic stage 17, RNA in situ) PMID:8478695; (embryonic stage 17, immunohistochemistry) PMID:8478695
- CASK: (embryonic stage 13, RNA in situ); (embryonic stage 15, RNA in situ); 2 more
- oaf: (embryonic stage 13, RNA in situ); (embryonic stage 15, RNA in situ); 4 more
- vg: (embryonic stage 16, RNA in situ) PMID:23010511; (embryonic stage 16, transcript expression) PMID:23010511
- gprs: (embryonic stage 16, RNA in situ) PMID:28369060
- Hsp23: (embryonic stage 15, RNA in situ); (embryonic stage 13, RNA in situ); 2 more
- Ank2: (embryonic stage 15, RNA in situ); (embryonic stage 14, RNA in situ); 2 more
- alpha-Spec: (embryonic stage 16, RNA in situ); (embryonic stage 14, RNA in situ); 2 more
- CG4596: (embryonic stage 15, RNA in situ); (embryonic stage 16, RNA in situ); 2 more
- Gli: (embryonic stage 16, RNA in situ); (embryonic stage 14, RNA in situ); 2 more
- Hsp26: (embryonic stage 15, RNA in situ); (embryonic stage 13, RNA in situ); 2 more
- Mnt: (embryonic stage 16, RNA in situ); (embryonic stage 13, RNA in situ); 2 more
- Nek2: (embryonic stage 14, RNA in situ); (embryonic stage 13, RNA in situ); 2 more
- lov: (embryonic stage 12, immunohistochemistry) PMID:23620738; (embryonic stage 11, immunohistochemistry) PMID:23620738
- nemy: (third instar larval stage, RNA in situ) PMID:19064935; (embryonic stage 16, RNA in situ); 4 more
- mth: (embryonic stage 14, RNA in situ) PMID:22711569; (dorsal closure stage, RNA in situ) PMID:22711569; 5 more
- CG15117 (uncharacterized protein): (embryonic stage, RNA in situ) PMID:19903351
- CD98hc: (embryonic stage 15, RNA in situ); (embryonic stage 16, RNA in situ); 2 more
- dan: (embryonic stage 16, RNA in situ); (embryonic stage 15, RNA in situ); 2 more
- CG9743: (embryonic stage 14, RNA in situ); (embryonic stage 13, RNA in situ); 3 more
- CG8861: (embryonic stage 13, RNA in situ); (embryonic stage 14, RNA in situ); 2 more
- spi: (embryonic stage, transcript expression) PMID:1644292; (embryonic stage, RNA in situ) PMID:19903351; 1 more
- Myo31DF: (embryonic stage 15, RNA in situ); (embryonic stage 16, RNA in situ); 2 more
- CG45263: (embryonic stage 16, RNA in situ); (embryonic stage 13, RNA in situ); 2 more
- unpg: (embryonic stage 13, RNA in situ); (embryonic stage 14, RNA in situ); 4 more
- sff: (embryonic stage 11, RNA in situ) PMID:21205799
- TP53INP: (embryonic stage 14, RNA in situ); (embryonic stage 13, RNA in situ); 3 more
- oc: (embryonic stage 13, RNA in situ); (embryonic stage 15, RNA in situ); 12 more
- NT1 (Neurotrophin 1): (embryonic stage, RNA in situ) PMID:19018662; (embryonic stage 13, RNA in situ); 3 more
- pxb: (embryonic stage 13, RNA in situ); (embryonic stage 16, RNA in situ); 2 more
- beta-Spec: (embryonic stage 12, immunohistochemistry) PMID:7925008
- Hsp27: (embryonic stage 13, RNA in situ); (embryonic stage, RNA in situ) PMID:19903351; 3 more
- bbg: (embryonic stage 15, RNA in situ); (embryonic stage 16, RNA in situ); 2 more
- CG31145: (embryonic stage 14, RNA in situ); (embryonic stage 15, RNA in situ); 2 more
- CG8483: (embryonic stage 14, RNA in situ); (embryonic stage 16, RNA in situ); 2 more
- MFS3: (embryonic stage 15, RNA in situ); (embryonic stage 16, RNA in situ); 2 more
- Sulf1: (embryonic stage 14, RNA in situ); (embryonic stage 13, RNA in situ); 2 more
- 14-3-3epsilon: (embryonic stage 8, immunohistochemistry) PMID:10330502; (embryonic stage 7, immunohistochemistry) PMID:10330502
- Shark: (embryonic stage 7, immunohistochemistry) PMID:7892198
- ci: (embryonic stage 11, RNA in situ) PMID:7600980; (embryonic stage 11, in situ reporter) PMID:7600980; 3 more
- Pde1c: (embryonic stage 14, RNA in situ); (embryonic stage 15, RNA in situ); 2 more
- CCHa1-R (CCHamide-1 receptor): (embryonic stage 16, transcript expression) PMID:23010511
- Sox21a: (embryonic stage 14, RNA in situ) PMID:15943880
- mfas: (embryonic stage 13, RNA in situ); (embryonic stage 15, RNA in situ); 2 more
- vnd: (embryonic stage 8, immunohistochemistry) PMID:17070676; (embryonic stage 7, RNA in situ) PMID:7628450; 2 more
- trbl (tribbles): (embryonic stage 14, RNA in situ); (embryonic stage 16, RNA in situ); 2 more
- CG11370: (embryonic stage 13, RNA in situ); (embryonic stage 14, RNA in situ); 2 more
- fz4: (embryonic stage 12, RNA in situ) PMID:11335117; (embryonic stage 11, RNA in situ) PMID:11335117
- NPFR: (embryonic stage 16, RNA in situ); (embryonic stage 13, RNA in situ); 2 more
- Mcm5: (embryonic stage 14, RNA in situ); (embryonic stage 13, RNA in situ); 2 more
- odd (odd skipped): (embryonic stage 16, RNA in situ); (embryonic stage 13, RNA in situ); 2 more
- Hmgcr: (embryonic stage, RNA in situ) PMID:9853754
- l(1)sc: (embryonic stage, transcript expression) PMID:16453781
- CG13928: (embryonic stage 13, RNA in situ); (embryonic stage 15, RNA in situ); 2 more
- Girdin: (embryonic stage, immunohistochemistry) PMID:25968313
- CG11426: (embryonic stage 14, RNA in situ); (embryonic stage 16, RNA in situ); 2 more
- Nmdar1 (NMDA receptor 1): (embryonic stage 14, RNA in situ); (embryonic stage 15, RNA in situ); 2 more
- CG15236 (uncharacterized protein): (embryonic stage 14, RNA in situ); (embryonic stage 13, RNA in situ); 2 more
- CG11902: (embryonic stage 13, RNA in situ); (embryonic stage 15, RNA in situ); 2 more
- cdi: (embryonic stage 9, in situ reporter) PMID:2242162; (embryonic stage 10, in situ reporter) PMID:2242162; 9 more
- 5-HT1A: (embryonic stage 16, RNA in situ) PMID:1310937; (embryonic stage 17, RNA in situ) PMID:1310937
- Pka-R2: (embryonic stage 14, RNA in situ); (embryonic stage 16, RNA in situ); 2 more
- Men: (embryonic stage 14, RNA in situ); (embryonic stage 15, RNA in situ); 2 more
- gukh (GUK-holder): (embryonic stage 14, RNA in situ); (embryonic stage 13, RNA in situ); 2 more
- CG11883: (embryonic stage 16, RNA in situ); (embryonic stage 13, RNA in situ); 2 more
- pnt: (embryonic stage 10, RNA in situ) PMID:10588875; (embryonic stage 9, RNA in situ) PMID:10588875
- ITP: (embryonic stage 16, transcript expression) PMID:23010511
